Oxibendazole
Homo sapiens, DSigDB

Evidence: PubChem bioassay activity

Targets (9):
- NR1H4 (nuclear receptor subfamily 1 group H member 4)
- NFE2L2 (NFE2 like bZIP transcription factor 2): Ratio Potency (uM) 3.34889 uM
- VDR (vitamin D receptor)
- APP (amyloid beta precursor protein)
- AR (androgen receptor): Ratio Potency (uM) 0.337801 uM
- TDP1 (tyrosyl-DNA phosphodiesterase 1): Potency 0.0944 uM; Potency 0.1496 uM
- GMNN (geminin DNA replication inhibitor): Potency 0.3759 uM; Potency 0.9441 uM; Potency 2.9093 uM; Potency 4.6109 uM
- JAK2 (Janus kinase 2)
- STK33 (serine/threonine kinase 33)
